Phenotype: Cerebellar ataxia associated with quadrupedal gait
Species: Homo sapiens
Database: Human Phenotype Ontology gene annotations
Description: The presence of cerebellar signs and symptoms such as lack of balance associated with quadrupedal gait (locomotion on all four extremities with a 'bear-like' gait with the legs held straight).
Identifier: HP:0009878
Parent terms: is a Ataxia; is a Gait disturbance

Genes with this phenotype in their diseases (4):
- ATP8A2 (ATPase phospholipid transporting 8A2): cerebellar ataxia, impaired intellectual development, and dysequilibrium syndrome 4 (OMIM:615268)
- CA8 (carbonic anhydrase 8 (inactive)): cerebellar ataxia, intellectual disability, and dysequilibrium syndrome 3 (OMIM:613227, 4/4)
- ITPR1 (inositol 1,4,5-trisphosphate receptor type 1): spinocerebellar ataxia type 29 (OMIM:117360, 7/7)
- VLDLR (very low density lipoprotein receptor): cerebellar ataxia, impaired intellectual development, and dysequilibrium syndrome 1 (OMIM:224050, 4/4)
